GO term: response to ionizing radiation
Species: Sus scrofa
Database: Gene Ontology annotations
Description: Any process that results in a change in state or activity of a cell or an organism (in terms of movement, secretion, enzyme production, gene expression, etc.) as a result of a ionizing radiation stimulus. Ionizing radiation is radiation with sufficient energy to remove electrons from atoms and may arise from spontaneous decay of unstable isotopes, resulting in alpha and beta particles and gamma rays. Ionizing radiation also includes X-rays.
Identifier: GO:0010212
Synonyms: response to ionising radiation; response to ionizing radiation stimulus
Parent terms: is a response to radiation
Child terms with annotated genes: response to X-ray (6); response to gamma radiation (17); cellular response to ionizing radiation (39)
Aspect: biological process
Evidence codes: IBA biological aspect of ancestor; IEA electronic annotation; ISS sequence or structural similarity

Genes annotated directly (5):
- ATM (ATM serine/threonine kinase): involved in, IEA; ISS
- MTA1 (metastasis associated 1): involved in, IBA; IEA
- NABP1 (nucleic acid binding protein 1): involved in, IBA; IEA
- NABP2 (nucleic acid binding protein 2): involved in, IBA; IEA
- UIMC1 (ubiquitin interaction motif containing 1): involved in, IEA; ISS

Genes annotated directly: involved in, IEA (25):
- BRCC3 (BRCA1/BRCA2-containing complex subunit 3)
- CLK2 (CDC like kinase 2)
- EYA3 (EYA transcriptional coactivator and phosphatase 3)
- AEN (apoptosis enhancing nuclease)
- NHEJ1 (non-homologous end joining factor 1)
- EYA1 (EYA transcriptional coactivator and phosphatase 1)
- LIG4 (DNA ligase 4)
- INIP (INTS3 and NABP interacting protein)
- KAT5 (lysine acetyltransferase 5)
- INTS3 (integrator complex subunit 3)
- TOPBP1 (DNA topoisomerase II binding protein 1)
- ABRAXAS1 (abraxas 1, BRCA1 A complex subunit)
- BRAT1 (BRCA1 associated ATM activator 1)
- TICRR (TOPBP1 interacting checkpoint and replication regulator)
- SMPD1 (sphingomyelin phosphodiesterase 1)
- BRCA1 (BRCA1 DNA repair associated)
- RNF168 (ring finger protein 168)
- BABAM1 (BRISC and BRCA1 A complex member 1)
- STK11 (serine/threonine kinase 11)
- RFWD3 (ring finger and WD repeat domain 3)
- RNF8 (ring finger protein 8)
- PAXIP1 (PAX interacting protein 1)
- COP1 (COP1 E3 ubiquitin ligase)
- XRCC6 (X-ray repair cross complementing 6)
- BABAM2 (BRISC and BRCA1 A complex member 2)

Further genes annotated to more specific terms (37):
- ATR (ATR serine/threonine kinase)
- BARD1 (BRCA1 associated RING domain 1)
- BLM (BLM RecQ like helicase)
- BRCA2 (BRCA2 DNA repair associated)
- CDKN1A (cyclin dependent kinase inhibitor 1A)
- CLOCK (clock circadian regulator)
- DCUN1D3 (defective in cullin neddylation 1 domain containing 3)
- EGR1 (early growth response 1)
- FANCD2 (FA complementation group D2)
- FIGNL1 (fidgetin like 1)
- GADD45A (growth arrest and DNA damage inducible alpha)
- HSF1 (heat shock transcription factor 1)
- HUS1 (HUS1 checkpoint clamp component)
- INO80 (INO80 complex ATPase subunit)
- INTS7 (integrator complex subunit 7)
- MAP3K20 (mitogen-activated protein kinase kinase kinase 20)
- MAPK14 (mitogen-activated protein kinase 14)
- MDM2 (MDM2 proto-oncogene)
- MEN1 (menin 1)
- NET1 (neuroepithelial cell transforming 1)
- NIPBL (NIPBL cohesin loading factor)
- PRKAA1 (protein kinase AMP-activated catalytic subunit alpha 1)
- RAD1 (RAD1 checkpoint DNA exonuclease)
- RAD51AP1 (RAD51 associated protein 1)
- RAD9A (RAD9 checkpoint clamp component A)
- RAD9B (RAD9 checkpoint clamp component B)
- RHNO1 (RAD9-HUS1-RAD1 interacting nuclear orphan 1)
- RPL26 (ribosomal protein L26)
- SFRP1 (secreted frizzled related protein 1)
- SFRP2 (secreted frizzled related protein 2)
- SPIDR (scaffold protein involved in DNA repair)
- TMEM109 (transmembrane protein 109)
- TNF (tumor necrosis factor)
- TSPYL5 (TSPY like 5)
- WRN (WRN RecQ like helicase)
- XRCC5 (X-ray repair cross complementing 5)
- YAP1 (Yes1 associated transcriptional regulator)
